# NRBP1

Organism: Homo sapiens
Source: miEAA, NPInter precursor

microRNAs (5):
- hsa-mir-196a-2
- hsa-mir-320a
- hsa-mir-98
- hsa-mir-99a
- hsa-mir-99b
